# vestibular labyrinth

Organism: Homo sapiens
Source: TISSUES (Jensen lab), knowledge channel; confidence from 1 to 5
Aspect: BrendaTissueOBO

The part of the membranous labyrinth that includes the utricle and saccule lodged within the vestibule and the semicircular ducts lodged eccentrically in the corresponding canals.

Genes annotated directly: confidence 4, UniProtKB-RC (5):
COCH, GSDME, KCTD12, OTOR, SLC26A5

Identifier: BTO:0001856
Parent terms: part of inner ear
Child terms with annotated genes: vestibular system (5)
